Relations of Saccharomyces cerevisiae TEN1 in curated interaction databases, through Pathway Commons

TEN1 interacts with STN1 (IntAct/BioGRID) [PMID 11230140, 16767082, 17293872, 17947422, 18719252, 19172739 and 6 more].
TEN1 is in a complex with STN1 (IntAct) [PMID 14681455, 17293872, 22879408, 23851344].